Disease: Abscess
Species: Homo sapiens
Database: Rat Genome Database disease ontology annotations
Description: Accumulation of purulent material in tissues, organs, or circumscribed spaces, usually associated with signs of infection.
Identifier: DOID:9000325
Synonyms: Abscesses
Parent terms: is a Suppuration
Child terms with annotated genes: suppurative periapical periodontitis (1); Abdominal Abscess (6); Brain Abscess (3)
Evidence codes: IDA direct assay; ISO sequence orthology

Genes annotated directly (5):
- PTGER2 (prostaglandin E receptor 2): ISO PMID:19726696
- PTGS1 (prostaglandin-endoperoxide synthase 1): treatment, ISO PMID:19726696
- PTGS2 (prostaglandin-endoperoxide synthase 2): treatment, ISO PMID:19726696
- LCN2 (lipocalin 2): ISO PMID:22249220
- IL1RN (interleukin 1 receptor antagonist): severity, IDA PMID:8872492

Further genes annotated to more specific terms (10):
- ELANE (elastase, neutrophil expressed)
- HLA-DQB1 (major histocompatibility complex, class II, DQ beta 1)
- HLA-DRB1 (major histocompatibility complex, class II, DR beta 1)
- IL2 (interleukin 2)
- IL23A (interleukin 23 subunit alpha)
- NFKB1 (nuclear factor kappa B subunit 1)
- SASH3 (SAM and SH3 domain containing 3)
- TLR2 (toll like receptor 2)
- TNF (tumor necrosis factor)
- TREM1 (triggering receptor expressed on myeloid cells 1)
